Organism: Homo sapiens
Source: Gene Ontology annotations
Aspect: biological process
Evidence codes: IDA direct assay; IEA electronic annotation; IEP expression pattern; IMP mutant phenotype

Genes annotated directly (10):
- ABCA2 (ATP binding cassette subfamily A member 2): involved in, IEP PMID:11178988
- PMVK (phosphomevalonate kinase): involved in, IEP PMID:10191291
- CYP8B1 (cytochrome P450 family 8 subfamily B member 1): involved in, IEA
- CCR5 (C-C motif chemokine receptor 5): involved in, IMP PMID:19523456
- CCL3 (C-C motif chemokine ligand 3): involved in, IDA PMID:19523456
- TGFBR1 (transforming growth factor beta receptor 1): involved in, IDA PMID:17878231; IEA
- F7 (coagulation factor VII): involved in, IEA
- SMAD2 (SMAD family member 2): involved in, IDA PMID:17878231
- TGFBR2 (transforming growth factor beta receptor 2): involved in, IDA PMID:17878231; IEA
- TGFB1 (transforming growth factor beta 1): involved in, IDA PMID:17878231

Further genes annotated to more specific terms (18):
ABCA1, CES1, CYP7A1, DAG1, GPLD1, GPR155, INHBA, INHBB, LRP6, LRP8, MIR182, MIR185, MIR96, MLC1, NFE2L1, OSBPL7, PTCH1, SMO

GO term: response to cholesterol
Any process that results in a change in state or activity of a cell or an organism (in terms of movement, secretion, enzyme production, gene expression, etc.) as a result of a cholesterol stimulus.
Identifier: GO:0070723
Parent terms: is a response to sterol; is a response to alcohol
Child terms with annotated genes: cellular response to cholesterol (18)
